Lhx8 (LIM homeobox protein 8)
Mus musculus, DoRothEA, low-confidence levels D and E

Confidence scale: A (highest, curated) to E (lowest, predicted from motifs or co-expression)

Confidence E, positive mode of regulation (205):
4933402J07Rik, Abra, Adarb2, Adh1, Aimp1, Ak6, Akap9, Apc, Aptx, Art4, BC035947, Bicral, Blvrb, Btbd8, Cacnb1, Capn6, Card10, Cast, Ccdc180, Ccpg1, Cdc50b, Cdc7, Cdh18, Cdkn2c, Cfap91,
Chmp6, Chsy1, Clcn5, Clec4d, Cnot1, Cog6, Cpsf4l, Cracdl, Creb5, Crem, Crisp2, Csmd1, Csmd3, Csn1s1, Daam2, Dcbld2, Dcx, Ddit4l, Ddx11, Depdc5, Dhx57, Dld, Dlgap1, Dmtf1, Dmtf1l,
Elp1, Erc2, Erich3, Ern1, Fbxo9, Foxp2, Fyn, Galnt16, Gdf2, Glyatl3, Golga4, Golm1, Gopc, Gprc5c, Greb1, H1f5, Hapln1, Hcrt, Hipk1, Hmgcs1, Hnrnpc, Htr3a, Impg2, Insc, Iqsec1,
Kcna3, Klhl14, Kpna2, Krt25, Lair1, Lix1, Lrig1, Luzp2, Mak, Map2k5, Map4k4, Mapk10, Mark3, Mcts1, Mepe, Mgst1, Mindy2, Mitf, Mms19, Mt4, Mtfr1, Mtmr6, Mtmr7, Myom3, Ncbp3,
Ndnf, Neurl3, Nhsl3, Npvf, Ntrk2, Nxph1, Odad2, Opa3, Or5h17, Or5h18, Or5h19, Or5h22, Or5h23, Or5h25, Or5h26, Or5m9, Or5m9b, Or8d4, Or9q2, Otx2, Ovol1, Pak1, Pcm1, Phf12, Phf19,
Phip, Phox2b, Picalm, Pin4, Pla2g2e, Ppp2r2a, Ppp6r3, Prmt6, Ptdss1, Ptpn12, Qtrt2, Rab27a, Rae1, Reck, Rexo5, Rgs22, Rims2, Riox2, Rnf111, Robo2, Rxylt1, Sall4, Scaf4, Sco1, Sec31a,
Serpinb3a, Serpinb3b, Serpinb3c, Serpinb3d, Sgsh, Sh3kbp1, Siah1a, Siah1b, Sik3, Slc12a5, Slc26a3, Slc46a3, Slc7a13, Slitrk5, Snx2, Sox6, Sp7, Spag6l, Spata6l, Spn, Sptbn4, Srsf5, Sybu, Sycp2l, Sytl2,
Taf9, Tafa1, Taok1, Tas2r130, Tfap2a, Tjp2, Tle4, Tmem217, Tmem222, Tmem40, Tmod2, Tnrc6c, Tomm40, Triqk, Ube2d3, Ubr4, Usp11, Vars2, Vrk3, Wipf2, Yme1l1, Zfhx3, Zfp428, Zfp473, Zfp64,
Zfp652, Zfp706, Zfp853, Zmpste24, Zpld1
